Elevated expression in Kidney cancer (cell line group)
Homo sapiens, Human Protein Atlas

Genes (235):
- SLC2A2: (cancer enhanced, 6.4 nTPM)
- AGER: (cancer enhanced, 2.2 nTPM)
- SYT13: (cancer enriched, 70.7 nTPM)
- PDE11A: (group enriched, 6.5 nTPM)
- LFNG: (cancer enhanced, 108.5 nTPM)
- EDN2: (cancer enhanced, 30.6 nTPM)
- SLC47A2: (cancer enhanced, 3.7 nTPM)
- LOX (lysyl oxidase): (cancer enhanced, 81.9 nTPM)
- CDK15: (cancer enhanced, 8.5 nTPM)
- VCAM1: (cancer enhanced, 63.3 nTPM)
- GUCA1C: (cancer enriched, 6.9 nTPM)
- ADAM12: (cancer enhanced, 31.8 nTPM)
- STRIT1: (cancer enhanced, 1.0 nTPM)
- BIVM-ERCC5: (cancer enhanced, 1.0 nTPM)
- ACTR3C: (cancer enhanced, 31.1 nTPM)
- DEPP1: (cancer enhanced, 53.4 nTPM)
- EGLN3: (cancer enhanced, 97.0 nTPM)
- NR1H4: (group enriched, 14.8 nTPM)
- UGT2B7: (cancer enhanced, 86.1 nTPM)
- IGSF23: (cancer enhanced, 4.4 nTPM)
- GAL3ST1 (galactose-3-O-sulfotransferase 1): (cancer enriched, 235.5 nTPM)
- PTGIS: (cancer enhanced, 16.7 nTPM)
- DSCAML1: (cancer enhanced, 4.2 nTPM)
- CYS1 (cystin 1): (cancer enhanced, 5.9 nTPM)
- UGT1A9: (cancer enriched, 109.6 nTPM)
- ENSG00000283321: (cancer enriched, 8.6 nTPM)
- DCDC2 (doublecortin domain containing 2): (cancer enhanced, 45.3 nTPM)
- TLR3: (cancer enhanced, 12.1 nTPM)
- PCDH20: (cancer enhanced, 4.6 nTPM)
- ARSL: (cancer enhanced, 30.8 nTPM)
- SHISA2: (cancer enhanced, 20.8 nTPM)
- CFAP221: (cancer enhanced, 3.3 nTPM)
- GALNT9: (cancer enhanced, 5.1 nTPM)
- KCNIP1: (cancer enhanced, 24.0 nTPM)
- LOXL2: (cancer enhanced, 665.7 nTPM)
- PKHD1: (cancer enhanced, 2.0 nTPM)
- ENSG00000289791: (cancer enhanced, 6.1 nTPM)
- LGI4: (cancer enhanced, 4.4 nTPM)
- MYOM3: (group enriched, 8.9 nTPM)
- HNF1B: (cancer enhanced, 49.9 nTPM)
- TPSG1: (cancer enhanced, 2.6 nTPM)
- ENPP3: (cancer enhanced, 4.0 nTPM)
- COL4A2: (cancer enhanced, 278.9 nTPM)
- CRYAB (crystallin alpha B): (cancer enhanced, 236.2 nTPM)
- VSTM4: (cancer enhanced, 8.2 nTPM)
- APBB1IP: (group enriched, 43.1 nTPM)
- SLC34A2: (cancer enhanced, 53.2 nTPM)
- BHMT2: (group enriched, 68.7 nTPM)
- TSPAN2: (cancer enhanced, 38.9 nTPM)
- SLC4A4 (solute carrier family 4 member 4): (cancer enhanced, 21.0 nTPM)
- KL: (cancer enhanced, 4.3 nTPM)
- GLS: (cancer enhanced, 363.0 nTPM)
- SIRPA: (cancer enhanced, 121.9 nTPM)
- DMGDH: (group enriched, 9.2 nTPM)
- ANXA13: (cancer enhanced, 22.6 nTPM)
- CDH16: (cancer enhanced, 17.5 nTPM)
- UGT3A1: (group enriched, 2.5 nTPM)
- GPR45: (cancer enhanced, 2.0 nTPM)
- ENPEP: (cancer enhanced, 14.1 nTPM)
- C1QL1: (cancer enhanced, 91.1 nTPM)
- CSF2: (cancer enhanced, 31.4 nTPM)
- GRIA1: (cancer enhanced, 6.7 nTPM)
- TM4SF18: (cancer enhanced, 89.0 nTPM)
- P4HA3 (prolyl 4-hydroxylase subunit alpha 3): (cancer enhanced, 7.2 nTPM)
- TBXAS1: (cancer enhanced, 14.7 nTPM)
- POGLUT2: (cancer enhanced, 60.1 nTPM)
- SLC17A1: (cancer enriched, 12.2 nTPM)
- HSPB2: (cancer enhanced, 11.6 nTPM)
- SLC16A12 (solute carrier family 16 member 12): (cancer enhanced, 9.0 nTPM)
- SEC14L6: (cancer enriched, 19.8 nTPM)
- SLITRK2: (cancer enhanced, 1.6 nTPM)
- ALPK2: (cancer enhanced, 35.2 nTPM)
- ENSG00000250644: (cancer enhanced, 71.5 nTPM)
- SLC16A4: (cancer enhanced, 31.1 nTPM)
- UGT1A7: (cancer enhanced, 6.8 nTPM)
- PI16: (cancer enriched, 17.7 nTPM)
- DPP4: (cancer enhanced, 54.4 nTPM)
- MACROD2: (cancer enhanced, 31.9 nTPM)
- FAM153A: (cancer enhanced, 4.6 nTPM)
- ACSM5: (cancer enhanced, 4.0 nTPM)
- C5orf46: (cancer enhanced, 61.6 nTPM)
- GOLGA6L7: (cancer enhanced, 1.7 nTPM)
- COXFA4L2: (cancer enriched, 406.2 nTPM)
- ADAP2: (cancer enhanced, 7.7 nTPM)
- CHST9: (cancer enhanced, 5.9 nTPM)
- SYNPO: (cancer enriched, 181.1 nTPM)
- CLEC4E: (group enriched, 30.8 nTPM)
- EFHB (EF-hand domain family member B): (cancer enhanced, 4.1 nTPM)
- TRPM8: (group enriched, 6.3 nTPM)
- PLIN2 (perilipin 2): (cancer enhanced, 271.9 nTPM)
- CA3: (group enriched, 6.7 nTPM)
- POU3F3: (cancer enhanced, 15.9 nTPM)
- B3GALT5: (cancer enhanced, 11.1 nTPM)
- GGT1: (cancer enhanced, 119.6 nTPM)
- KCNJ13 (potassium inwardly rectifying channel subfamily J member 13): (cancer enhanced, 1.1 nTPM)
- COL8A1: (cancer enhanced, 98.2 nTPM)
- PNCK: (cancer enhanced, 16.6 nTPM)
- EPDR1: (cancer enhanced, 143.0 nTPM)
- CCN5: (group enriched, 22.6 nTPM)
- APLN: (group enriched, 18.8 nTPM)
- PDZK1IP1: (cancer enhanced, 497.6 nTPM)
- KCNJ8: (cancer enhanced, 6.8 nTPM)
- LRRK2: (cancer enhanced, 3.3 nTPM)
- SULT1C4: (group enriched, 7.6 nTPM)
- SIM1: (cancer enhanced, 2.3 nTPM)
- AMIGO2: (cancer enhanced, 207.1 nTPM)
- TNFAIP6: (group enriched, 58.1 nTPM)
- RAB42: (cancer enhanced, 17.5 nTPM)
- NXPH1: (cancer enhanced, 3.7 nTPM)
- DOCK2: (group enriched, 30.7 nTPM)
- EDIL3: (cancer enhanced, 115.5 nTPM)
- GNG11: (cancer enhanced, 86.2 nTPM)
- GPRIN2 (G protein regulated inducer of neurite outgrowth 2): (cancer enhanced, 6.0 nTPM)
- ADORA1: (cancer enhanced, 51.9 nTPM)
- LIPC (lipase C, hepatic type): (group enriched, 6.3 nTPM)
- MAP7D2: (cancer enhanced, 20.4 nTPM)
- CRTAC1: (cancer enhanced, 6.0 nTPM)
- KCNK3 (potassium two pore domain channel subfamily K member 3): (cancer enhanced, 11.5 nTPM)
- KCNJ16: (cancer enhanced, 26.7 nTPM)
- BPIFB4: (cancer enhanced, 2.2 nTPM)
- MMP24: (cancer enhanced, 41.0 nTPM)
- MIOX: (cancer enhanced, 5.5 nTPM)
- SLC17A3: (cancer enriched, 44.2 nTPM)
- SPOCK1: (cancer enhanced, 140.3 nTPM)
- KIF12: (cancer enhanced, 23.3 nTPM)
- FAM149A: (cancer enriched, 21.1 nTPM)
- SPP1: (cancer enhanced, 2365.8 nTPM)
- HOXA4: (cancer enhanced, 24.1 nTPM)
- ERLN (endoregulin): (cancer enhanced, 9.2 nTPM)
- MT3: (cancer enhanced, 27.1 nTPM)
- HKDC1: (cancer enhanced, 74.7 nTPM)
- CXCL8: (cancer enhanced, 314.5 nTPM)
- TMEM273: (group enriched, 10.9 nTPM)
- IGFBP7: (cancer enhanced, 772.0 nTPM)
- LRRN4: (cancer enhanced, 49.3 nTPM)
- SLC6A3: (cancer enriched, 5.0 nTPM)
- ISM1: (cancer enhanced, 4.8 nTPM)
- IL6: (cancer enhanced, 219.1 nTPM)
- BHMT: (cancer enhanced, 1.9 nTPM)
- SPX: (cancer enhanced, 13.1 nTPM)
- SLC3A1: (cancer enhanced, 17.1 nTPM)
- GFRA1: (cancer enhanced, 73.8 nTPM)
- GALNT14: (cancer enriched, 123.7 nTPM)
- GSX2: (cancer enhanced, 1.1 nTPM)
- SYTL2: (cancer enhanced, 85.8 nTPM)
- C6orf58: (group enriched, 2.3 nTPM)
- CST2: (cancer enhanced, 9.5 nTPM)
- HAVCR1: (cancer enriched, 194.7 nTPM)
- AMZ1: (cancer enhanced, 4.8 nTPM)
- CDH6: (cancer enhanced, 53.6 nTPM)
- SLCO4C1: (cancer enhanced, 7.8 nTPM)
- DCAF12L1: (group enriched, 5.6 nTPM)
- IFITM10: (cancer enhanced, 4.1 nTPM)
- BCO1: (cancer enhanced, 5.8 nTPM)
- SPATA18 (spermatogenesis associated 18): (cancer enhanced, 7.0 nTPM)
- PREX2: (group enriched, 7.9 nTPM)
- FNDC1: (cancer enhanced, 9.5 nTPM)
- TRIM55: (group enriched, 39.2 nTPM)
- TIMD4: (group enriched, 9.0 nTPM)
- KCP: (group enriched, 8.2 nTPM)
- JCAD: (cancer enhanced, 23.0 nTPM)
- FABP7: (cancer enhanced, 40.7 nTPM)
- TPK1: (cancer enhanced, 15.0 nTPM)
- KCNS2: (cancer enhanced, 1.3 nTPM)
- PAX8: (group enriched, 107.3 nTPM)
- ANGPTL4 (angiopoietin like 4): (cancer enhanced, 78.5 nTPM)
- SYTL3: (cancer enhanced, 23.1 nTPM)
- SGK2: (cancer enhanced, 30.0 nTPM)
- HOATZ: (cancer enhanced, 2.8 nTPM)
- ITGB3: (cancer enhanced, 99.0 nTPM)
- KCTD4: (cancer enhanced, 8.0 nTPM)
- HOXA9: (cancer enhanced, 53.0 nTPM)
- CLDN2: (cancer enhanced, 98.9 nTPM)
- PSG3: (cancer enhanced, 2.2 nTPM)
- COLEC10: (cancer enhanced, 7.8 nTPM)
- ELFN2: (cancer enhanced, 21.8 nTPM)
- P3H2: (cancer enhanced, 132.1 nTPM)
- CP: (cancer enhanced, 49.6 nTPM)
- TNFSF9: (cancer enhanced, 48.8 nTPM)
- PDZK1: (cancer enhanced, 108.6 nTPM)
- ARL4C: (cancer enhanced, 169.9 nTPM)
- QRFPR: (cancer enhanced, 4.2 nTPM)
- PADI3: (cancer enhanced, 20.5 nTPM)
- ADAMTSL3: (cancer enhanced, 7.5 nTPM)
- TGFA: (cancer enhanced, 179.0 nTPM)
- CA9: (cancer enhanced, 114.9 nTPM)
- HGD: (cancer enhanced, 42.7 nTPM)
- EVA1A: (cancer enhanced, 81.8 nTPM)
- TMCC1: (cancer enhanced, 65.9 nTPM)
- CXCL6: (group enriched, 181.9 nTPM)
- NFKBIZ: (cancer enhanced, 90.2 nTPM)
- SLC28A1 (solute carrier family 28 member 1): (cancer enriched, 3.9 nTPM)
- AKR1B1: (cancer enhanced, 1445.2 nTPM)
- ABLIM3: (cancer enhanced, 43.8 nTPM)
- HABP2: (group enriched, 14.7 nTPM)
- VCAN (versican): (cancer enhanced, 189.1 nTPM)
- KLHDC7A (kelch domain containing 7A): (cancer enhanced, 9.3 nTPM)
- EMX2: (group enriched, 3.8 nTPM)
- MAP3K7CL: (cancer enhanced, 34.4 nTPM)
- TINAG: (cancer enhanced, 12.4 nTPM)
- FXYD2: (cancer enhanced, 220.9 nTPM)
- SLC22A2: (cancer enhanced, 3.4 nTPM)
- RARRES2: (cancer enhanced, 575.4 nTPM)
- SHISA9: (cancer enhanced, 23.0 nTPM)
- CCDC198: (cancer enhanced, 17.5 nTPM)
- IL32: (cancer enhanced, 674.0 nTPM)
- ACMSD (aminocarboxymuconate semialdehyde decarboxylase): (cancer enhanced, 3.6 nTPM)
- A4GNT: (cancer enhanced, 1.0 nTPM)
- TNFSF10: (group enriched, 166.1 nTPM)
- BICC1: (cancer enhanced, 68.3 nTPM)
- FLG: (group enriched, 20.6 nTPM)
- TGFBI: (cancer enhanced, 2635.3 nTPM)
- PLOD2: (cancer enhanced, 285.7 nTPM)
- ACKR3: (cancer enhanced, 106.8 nTPM)
- CD70: (cancer enhanced, 386.8 nTPM)
- COL4A1: (cancer enhanced, 215.6 nTPM)
- TRABD2B: (cancer enhanced, 4.2 nTPM)
- CRISPLD2: (cancer enhanced, 28.9 nTPM)
- NDRG1: (cancer enhanced, 414.2 nTPM)
- RELN: (cancer enhanced, 21.7 nTPM)
- IGFBP3: (cancer enriched, 3358.0 nTPM)
- RAB9B: (cancer enhanced, 3.8 nTPM)
- CA12: (cancer enhanced, 208.5 nTPM)
- SEMA5B: (cancer enhanced, 23.3 nTPM)
- SERPINE1: (cancer enhanced, 1620.4 nTPM)
- IGFN1: (cancer enhanced, 180.0 nTPM)
- RNASET2: (cancer enhanced, 182.0 nTPM)
- EDA2R: (cancer enhanced, 18.3 nTPM)
- NPPB: (cancer enhanced, 79.4 nTPM)
- PAX2: (group enriched, 17.9 nTPM)
- HOGA1: (cancer enriched, 31.5 nTPM)
- PLCB4: (cancer enhanced, 60.0 nTPM)
- SLCO2B1: (cancer enhanced, 19.3 nTPM)
- RRAD: (cancer enriched, 137.9 nTPM)
- APOL1: (cancer enhanced, 244.0 nTPM)
